cellular response to nutrient levels
Xenopus tropicalis, Gene Ontology annotations

Any process that results in a change in state or activity of a cell (in terms of movement, secretion, enzyme production, gene expression, etc.) as a result of a stimulus reflecting the presence, absence, or concentration of nutrients.

Identifier: GO:0031669
Parent terms: is a response to nutrient levels; is a cellular response to stimulus
Child terms with annotated genes: cellular response to starvation (53); cellular response to nutrient (2); cellular response to nitrogen levels (10)
Aspect: biological process
Evidence codes: IBA biological aspect of ancestor; ISS sequence or structural similarity

Genes annotated directly (2):
- cdyl2 (chromodomain Y like 2): involved in, IBA
- seh1l (SEH1 like nucleoporin): acts upstream of or within, ISS

Further genes annotated to more specific terms (54):
cartptl LOC100496229 wdr45b prmt1 LOC116406645 gabarap rragd rraga postn pak1 rnf152 jmy LOC100492550 rptor becn1 eif2ak4 pak3 xpr1 prkag3 vps41 atg7 gcn1 asns atg5 cartpt
pak4 pak2 map1lc3c gabarapl1 nprl2 impact atg14 map1lc3b mios pak6 gabarapl2 LOC116406646 kics2 lamp2 rragc sesn3 map1lc3a wdr59 nprl3 flcn sesn2 MGC145330 prkag2 foxo1 samtor
eif2s1 prkag1 wdr24 sesn1
